Organism: Schizosaccharomyces pombe
Source: Gene Ontology annotations
Aspect: molecular function
Evidence codes: IBA biological aspect of ancestor

Genes annotated directly (1):
- phs1 (phosphoprotein phosphatase Phs1): enables, IBA

GO term: 3-hydroxyacyl-CoA dehydratase activity
Catalysis of the reaction: a 3-hydroxy-fatty acyl-CoA = a (2E)-enoyl-CoA + H2O.
Identifier: GO:0018812
Parent terms: is a enoyl-CoA hydratase activity
Child terms with annotated genes: (2E)-enoyl-CoA hydratase activity (1)
